2016 zhang, dataset: 37rpe
Homo sapiens, Enrichr library Enrichr Users Contributed Lists 2020

Set type: gene lists contributed by users
Resource: https://maayanlab.cloud/Enrichr

Genes (149):
- ADGB (androglobin)
- ADH5 (alcohol dehydrogenase 5 (class III), chi polypeptide)
- ADH7 (alcohol dehydrogenase 7 (class IV), mu or sigma polypeptide)
- AHCY (adenosylhomocysteinase)
- AHNAK2 (AHNAK nucleoprotein 2)
- AKR1B1 (aldo-keto reductase family 1 member B)
- ANPEP (alanyl aminopeptidase, membrane)
- ANXA1 (annexin A1)
- AP2A1 (adaptor related protein complex 2 subunit alpha 1)
- ARCN1 (archain 1 coat protein complex I subunit delta)
- ATP1B3 (ATPase Na+/K+ transporting subunit beta 3)
- ATP2A2 (ATPase sarcoplasmic/endoplasmic reticulum Ca2+ transporting 2)
- CADPS2 (calcium dependent secretion activator 2)
- CALR (calreticulin)
- CAPN2 (calpain 2)
- CASP3 (caspase 3)
- CASP4 (caspase 4)
- CASP5 (caspase 5)
- CAST (calpastatin)
- CCT3 (chaperonin containing TCP1 subunit 3)
- CCT7 (chaperonin containing TCP1 subunit 7)
- CD151 (CD151 molecule (Raph blood group))
- CD9 (CD9 molecule)
- CFL1 (cofilin 1)
- CLTC (clathrin heavy chain)
- COPA (coat protein complex I subunit alpha)
- COPB1 (coat protein complex I subunit beta 1)
- CORO1C (coronin 1C)
- CPSF7 (cleavage and polyadenylation specific factor 7)
- CS (citrate synthase)
- CSE1L (chromosome segregation 1 like)
- CSNK2B (casein kinase 2 beta)
- CTNNA1 (catenin alpha 1)
- CTNNB1 (catenin beta 1)
- CTNND1 (catenin delta 1)
- CTSB (cathepsin B)
- CYC1 (cytochrome c1)
- DDX19A (DEAD-box helicase 19A)
- DDX39B (DExD-box helicase 39B)
- DDX3X (DEAD-box helicase 3 X-linked)
- DDX5 (DEAD-box helicase 5)
- DSTN (destrin, actin depolymerizing factor)
- DUT (deoxyuridine triphosphatase)
- EEF1B2 (eukaryotic translation elongation factor 1 beta 2)
- EIF2S1 (eukaryotic translation initiation factor 2 subunit alpha)
- EIF4EBP1 (eukaryotic translation initiation factor 4E binding protein 1)
- EXOSC3 (exosome component 3)
- FKBP4 (FKBP prolyl isomerase 4)
- FLII (FLII actin remodeling protein)
- FLNB (filamin B)
- FSCN1 (fascin actin-bundling protein 1)
- FTSJ3 (FtsJ RNA 2'-O-methyltransferase 3)
- G6PD (glucose-6-phosphate dehydrogenase)
- GMPS (guanosine monophosphate synthase)
- GPX4 (glutathione peroxidase 4)
- GSTO1 (glutathione S-transferase omega 1)
- HNRNPA2B1 (heterogeneous nuclear ribonucleoprotein A2/B1)
- HNRNPK (heterogeneous nuclear ribonucleoprotein K)
- HNRNPM (heterogeneous nuclear ribonucleoprotein M)
- HNRNPU (heterogeneous nuclear ribonucleoprotein U)
- HNRNPUL1 (heterogeneous nuclear ribonucleoprotein U like 1)
- HPRT1 (hypoxanthine phosphoribosyltransferase 1)
- HSPA9 (heat shock protein family A (Hsp70) member 9)
- HUWE1 (HECT, UBA and WWE domain containing E3 ubiquitin protein ligase 1)
- HYOU1 (hypoxia up-regulated 1)
- ILF3 (interleukin enhancer binding factor 3)
- ILK (integrin linked kinase)
- IMPDH2 (inosine monophosphate dehydrogenase 2)
- ITGA5 (integrin subunit alpha 5)
- KIF5B (kinesin family member 5B)
- LGALS1 (galectin 1)
- LRPPRC (leucine rich pentatricopeptide repeat containing)
- LRRC59 (leucine rich repeat containing 59)
- LSM7 (LSM7 homolog, U6 small nuclear RNA and mRNA degradation associated)
- METAP2 (methionyl aminopeptidase 2)
- MIF (macrophage migration inhibitory factor)
- MOB4 (MOB family member 4, phocein)
- MTHFD1 (methylenetetrahydrofolate dehydrogenase, cyclohydrolase and formyltetrahydrofolate synthetase 1)
- MVP (major vault protein)
- MYH9 (myosin heavy chain 9)
- MYOF (myoferlin)
- NAP1L1 (nucleosome assembly protein 1 like 1)
- NCBP1 (nuclear cap binding protein subunit 1)
- NME1-NME2 (NME1-NME2 readthrough)
- NME2 (NME/NM23 nucleoside diphosphate kinase 2)
- NME2P1 (NME2 pseudogene 1)
- NPC2 (NPC intracellular cholesterol transporter 2)
- NUP85 (nucleoporin 85)
- OSTC (oligosaccharyltransferase complex non-catalytic subunit)
- P3H1 (prolyl 3-hydroxylase 1)
- PABPN1 (poly(A) binding protein nuclear 1)
- PAPSS2 (3'-phosphoadenosine 5'-phosphosulfate synthase 2)
- PFKP (phosphofructokinase, platelet)
- PGK1 (phosphoglycerate kinase 1)
- PKM (pyruvate kinase M1/2)
- PLCB4 (phospholipase C beta 4)
- PLEC (plectin)
- PLOD1 (procollagen-lysine,2-oxoglutarate 5-dioxygenase 1)
- PLS3 (plastin 3)
- PML (PML nuclear body scaffold)
- PRKCSH (PRKCSH beta subunit of glucosidase II)
- PRKDC (protein kinase, DNA-activated, catalytic subunit)
- PSMB1 (proteasome 20S subunit beta 1)
- PSMD1 (proteasome 26S subunit, non-ATPase 1)
- PSMD2 (proteasome 26S subunit ubiquitin receptor, non-ATPase 2)
- RAC2 (Rac family small GTPase 2)
- RAN (RAN, member RAS oncogene family)
- RBM14 (RNA binding motif protein 14)
- RBM14-RBM4 (RBM14-RBM4 readthrough)
- RBX1 (ring-box 1)
- RCC2 (regulator of chromosome condensation 2)
- RNH1 (ribonuclease/angiogenin inhibitor 1)
- RPL3 (ribosomal protein L3)
- RPS11 (ribosomal protein S11)
- RPS2 (ribosomal protein S2)
- RPS20 (ribosomal protein S20)
- RPS21 (ribosomal protein S21)
- RPS3 (ribosomal protein S3)
- RPS3A (ribosomal protein S3A)
- RPS4X (ribosomal protein S4 X-linked)
- RPS5 (ribosomal protein S5)
- RRM1 (ribonucleotide reductase catalytic subunit M1)
- SEC62 (SEC62 preprotein translocation factor)
- SERPINB10 (serpin family B member 10)
- SF3B1 (splicing factor 3b subunit 1)
- SF3B3 (splicing factor 3b subunit 3)
- SLC25A3 (solute carrier family 25 member 3)
- SLC25A5 (solute carrier family 25 member 5)
- SMARCC2 (SWI/SNF related BAF chromatin remodeling complex subunit C2)
- SMURF2 (SMAD specific E3 ubiquitin protein ligase 2)
- SOD1 (superoxide dismutase 1)
- SUCLG1 (succinate-CoA ligase GDP/ADP-forming subunit alpha)
- TCP1 (t-complex 1)
- TGM2 (transglutaminase 2)
- TM9SF3 (transmembrane 9 superfamily member 3)
- TMPO (thymopoietin)
- TPM3 (tropomyosin 3)
- TRAF2 (TNF receptor associated factor 2)
- TRNT1 (tRNA nucleotidyl transferase 1)
- U2AF1L4 (U2 small nuclear RNA auxiliary factor 1 like 4)
- UBA1 (ubiquitin like modifier activating enzyme 1)
- UBA2 (ubiquitin like modifier activating enzyme 2)
- UBE2Z (ubiquitin conjugating enzyme E2 Z)
- UCHL1 (ubiquitin C-terminal hydrolase L1)
- UQCRC1 (ubiquinol-cytochrome c reductase core protein 1)
- VCL (vinculin)
- WDR1 (WD repeat domain 1)
- WDR82 (WD repeat domain 82)
- XRCC6 (X-ray repair cross complementing 6)
